LGALS7 (Homo sapiens): relations recorded in curated interaction databases

LGALS7 interacts with ACTA2 (BioGRID) [PMID 24981860]; ACVR2A (IntAct) [PMID 32707033]; ADH1C (BioGRID) [PMID 33961781]; ADSS2 (IntAct/BioGRID) [PMID 28514442, 33961781]; AEBP2 (IntAct/BioGRID) [PMID 27705803]; AGPAT1 (BioGRID) [PMID 33961781]; ANXA2 (BioGRID) [PMID 24981860]; APAF1 (IntAct/BioGRID) [PMID 28514442]; APLP2 (BioGRID) [PMID 33961781]; ATP6AP2 (BioGRID) [PMID 33961781]; BPHL (BioGRID) [PMID 33961781]; BRAF (BioGRID) [PMID 33961781]; BTRC (BioGRID) [PMID 37689310]; C18orf21 (BioGRID) [PMID 33961781]; C1orf35 (BioGRID) [PMID 33961781]; CA12 (IntAct/HPRD) [PMID 16169070]; CALML3 (BioGRID) [PMID 24981860]; CALML5 (BioGRID) [PMID 24981860]; CCNC (BioGRID) [PMID 33961781]; CCR1 (BioGRID) [PMID 33961781]; CDC42 (BioGRID) [PMID 31478661]; CDK15 (BioGRID) [PMID 33961781]; CDK2 (BioGRID) [PMID 21319273]; CERS3 (BioGRID) [PMID 33961781]; CHD3 (BioGRID) [PMID 28977666].
LGALS7 interacts with CHD4 (BioGRID) [PMID 28977666]; CHMP4C (BioGRID) [PMID 31586073]; CLK4 (IntAct) [PMID 32707033]; COLEC12 (BioGRID) [PMID 33961781]; COPS5 (BioGRID) [PMID 21145461]; CRYM (BioGRID) [PMID 33961781]; CSGALNACT1 (BioGRID) [PMID 33961781]; CSPG4 (BioGRID) [PMID 33961781]; CTSD (BioGRID) [PMID 24981860]; CYLD (BioGRID) [PMID 27591049]; DAG1 (IntAct) [PMID 30914516]; DCAF6 (BioGRID) [PMID 37689310]; DDIT4L (IntAct) [PMID 32296183]; DDX19B (IntAct/BioGRID) [PMID 28514442, 33961781]; DDX39B (BioGRID) [PMID 32989256]; DEPTOR (BioGRID) [PMID 35216969]; DKK2 (BioGRID) [PMID 33961781]; DOCK7 (IntAct/BioGRID) [PMID 28514442]; DOCK8 (IntAct/BioGRID) [PMID 32203420]; DPYSL2 (IntAct/BioGRID) [PMID 28514442, 33961781]; DPYSL4 (IntAct/BioGRID) [PMID 28514442, 33961781]; DPYSL5 (IntAct/BioGRID) [PMID 28514442, 33961781]; DSP (BioGRID) [PMID 24981860]; E2F6 (IntAct/BioGRID) [PMID 27705803, 33961781]; EIF2B5 (BioGRID) [PMID 33961781].
LGALS7 interacts with ELAC2 (BioGRID) [PMID 33961781]; ERCC3 (BioGRID) [PMID 33961781]; ESR1 (IntAct/BioGRID) [PMID 21182205]; EZH2 (BioGRID) [PMID 24457600]; FABP5 (BioGRID) [PMID 24981860]; FAIM2 (BioGRID) [PMID 33961781]; FANCD2 (BioGRID) [PMID 31180492]; FBXW7 (BioGRID) [PMID 33658012]; FCF1 (IntAct/BioGRID) [PMID 28514442, 33961781]; FN1 (BioGRID) [PMID 33961781]; FNDC1 (BioGRID) [PMID 33961781]; FNDC5 (BioGRID) [PMID 33961781]; FOXO1 (BioGRID) [PMID 36964488]; FUNDC2 (BioGRID) [PMID 33961781]; FZR1 (BioGRID) [PMID 33306668]; G3BP1 (BioGRID) [PMID 24981860]; GAB1 (IntAct/BioGRID) [PMID 28514442, 33961781]; GABARAPL1 (IntAct) [PMID 20562859]; GDF5 (BioGRID) [PMID 33961781]; GOT1 (BioGRID) [PMID 33961781]; GUCY1A1 (BioGRID) [PMID 33961781]; HCN1 (BioGRID) [PMID 33961781]; HECW2 (BioGRID) [PMID 24163370]; HEG1 (BioGRID) [PMID 33961781]; HIRA (BioGRID) [PMID 27217568].
LGALS7 interacts with HNRNPA1 (BioGRID) [PMID 25324306]; HRAS (IntAct/BioGRID) [PMID 30194290]; HSPA6 (IntAct/BioGRID) [PMID 32296183]; HSPB1 (BioGRID) [PMID 24981860]; IFI16 (BioGRID) [PMID 25693804]; IFNA4 (BioGRID) [PMID 33961781]; IGSF3 (BioGRID) [PMID 33961781]; INSIG2 (BioGRID) [PMID 19815544]; INTS14 (IntAct/BioGRID) [PMID 28514442, 33961781]; IRAK4 (IntAct) [PMID 32707033]; IVL (BioGRID) [PMID 24981860]; JADE1 (IntAct/BioGRID) [PMID 24981860]; JUP (BioGRID) [PMID 24981860]; KAT7 (BioGRID) [PMID 24981860]; KATNIP (IntAct) [PMID 26714646]; KIAA1549 (BioGRID) [PMID 33961781]; KLHL11 (BioGRID) [PMID 33961781]; KLHL8 (IntAct/BioGRID) [PMID 28514442, 33961781]; KRI1 (BioGRID) [PMID 24981860]; KRR1 (IntAct/BioGRID) [PMID 24981860]; LAMA1 (BioGRID) [PMID 33961781]; LAMA4 (BioGRID) [PMID 33961781]; LAMB1 (BioGRID) [PMID 33961781]; LNPEP (BioGRID) [PMID 33961781]; LOXL2 (BioGRID) [PMID 31409639].
LGALS7 interacts with LSM2 (IntAct/BioGRID) [PMID 32296183]; LUCAT1 (BioGRID) [PMID 30690837]; LZTR1 (BioGRID) [PMID 33961781]; MAP3K3 (IntAct) [PMID 14743216]; MAPK1 (IntAct) [PMID 32707033]; MBNL1 (BioGRID) [PMID 33961781]; MCM2 (BioGRID) [PMID 25963833]; METTL3 (IntAct/BioGRID) [PMID 28514442]; METTL6 (BioGRID) [PMID 33961781]; MKS1 (IntAct/BioGRID) [PMID 28514442, 33961781]; MTPAP (IntAct/BioGRID) [PMID 28514442, 33961781]; MYC (IntAct/BioGRID) [PMID 21150319, 29467282, 36424410]; NAMPT (IntAct/BioGRID) [PMID 28514442, 33961781]; NEK8 (IntAct) [PMID 32707033]; NID2 (BioGRID) [PMID 33961781]; NRSN1 (BioGRID) [PMID 33961781]; OPN5 (BioGRID) [PMID 33961781]; OR2A4 (BioGRID) [PMID 33961781]; PALD1 (IntAct/BioGRID) [PMID 28514442]; PCGF5 (IntAct/BioGRID) [PMID 27705803]; PDE4DIP (IntAct/BioGRID) [PMID 28514442, 33961781]; PHF11 (BioGRID) [PMID 33961781]; PIGT (BioGRID) [PMID 33961781]; PIK3C3 (IntAct/BioGRID) [PMID 28514442, 33961781]; PIM3 (IntAct) [PMID 32707033].
LGALS7 interacts with PINK1 (BioGRID) [PMID 31300519, 33961781]; PKD1 (BioGRID) [PMID 33961781]; PKN2 (IntAct/BioGRID) [PMID 28514442, 32707033, 33961781]; PML (BioGRID) [PMID 34795231]; POC5 (IntAct) [PMID 30845169]; PODXL (BioGRID) [PMID 33961781]; POF1B (BioGRID) [PMID 24981860]; POLA2 (IntAct/BioGRID) [PMID 28514442, 33961781]; POLE2 (IntAct/BioGRID) [PMID 28514442, 33961781]; PPARG (BioGRID) [PMID 30699358]; PPP2R2B (BioGRID) [PMID 33961781]; PRDM4 (IntAct/BioGRID) [PMID 24981860]; PRPF8 (BioGRID) [PMID 28515276]; PTDSS1 (BioGRID) [PMID 33961781]; PTPRJ (BioGRID) [PMID 33961781]; PTPRK (BioGRID) [PMID 33961781]; RBM24 (IntAct/BioGRID) [PMID 26186194, 28514442, 33961781]; RCCD1 (IntAct/BioGRID) [PMID 24981860]; RHBDD1 (BioGRID) [PMID 33961781]; RHEB (IntAct/BioGRID) [PMID 28514442]; RIPPLY3 (BioGRID) [PMID 33961781]; RMC1 (IntAct/BioGRID) [PMID 33144569]; RND1 (BioGRID) [PMID 31871319]; RNF115 (BioGRID) [PMID 33961781]; RNF8 (BioGRID) [PMID 35831895].
LGALS7 interacts with RNLS (IntAct) [PMID 30456273]; S100A8 (BioGRID) [PMID 24981860]; S100A9 (BioGRID) [PMID 24981860]; SARAF (BioGRID) [PMID 33961781]; SCARA3 (BioGRID) [PMID 33961781]; SDK1 (BioGRID) [PMID 33961781]; SDK2 (BioGRID) [PMID 33961781]; SERPINB3 (BioGRID) [PMID 24981860]; SERPINB4 (BioGRID) [PMID 24981860]; SERPINB5 (BioGRID) [PMID 24981860]; SETD4 (IntAct/BioGRID) [PMID 24981860]; SFMBT1 (IntAct/BioGRID) [PMID 24981860]; SFN (BioGRID) [PMID 24981860]; SLC12A7 (BioGRID) [PMID 33961781]; SLC25A6 (BioGRID) [PMID 33961781]; SLC37A4 (BioGRID) [PMID 33961781]; SMC3 (BioGRID) [PMID 31010829]; SSBP1 (IntAct/BioGRID) [PMID 32296183]; SSBP2 (BioGRID) [PMID 33961781]; SSUH2 (BioGRID) [PMID 33961781]; ST6GALNAC6 (BioGRID) [PMID 33961781]; STAG2 (BioGRID) [PMID 31010829]; STX17 (BioGRID) [PMID 33961781]; SUZ12 (BioGRID) [PMID 24457600]; TAB1 (IntAct/BioGRID) [PMID 32296183].
LGALS7 interacts with TBC1D22B (IntAct/BioGRID) [PMID 28514442, 33961781]; TCF3 (BioGRID) [PMID 22354994]; TEX14 (IntAct) [PMID 32707033]; TGM5 (IntAct/BioGRID) [PMID 32296183]; TNIP1 (BioGRID) [PMID 36898370]; TRIM25 (BioGRID) [PMID 29117863]; TRIM67 (BioGRID) [PMID 36215168]; TRPC4AP (BioGRID) [PMID 37689310]; TUBA1B (BioGRID) [PMID 33961781]; TUBA3C (IntAct/BioGRID) [PMID 28514442, 33961781]; TUBA3D (IntAct) [PMID 28514442]; TUBA4A (IntAct/BioGRID) [PMID 28514442]; TUBB3 (IntAct/BioGRID) [PMID 28514442]; TUBB8 (IntAct/BioGRID) [PMID 28514442, 33961781]; TUBG1 (BioGRID) [PMID 23443559]; UPK1A (BioGRID) [PMID 33961781]; USP1 (IntAct/BioGRID) [PMID 19615732]; USP15 (IntAct/BioGRID) [PMID 19615732]; USP38 (IntAct/BioGRID) [PMID 19615732]; USP4 (IntAct/BioGRID) [PMID 28514442, 33961781]; VCAN (BioGRID) [PMID 33961781]; VPS13B (IntAct/BioGRID) [PMID 28514442, 33961781]; WIPI1 (IntAct/BioGRID) [PMID 20562859]; XPO1 (BioGRID) [PMID 26673895]; YAF2 (IntAct/BioGRID) [PMID 32296183].
LGALS7 interacts with YES1 (IntAct) [PMID 32707033]; ZC3HC1 (BioGRID) [PMID 33961781]; ZDHHC19 (BioGRID) [PMID 33961781]; ZRANB1 (BioGRID) [PMID 35944360]; ZSCAN12 (BioGRID) [PMID 33961781]; ZSCAN20 (IntAct/BioGRID) [PMID 28514442, 33961781].